kinetochore microtubule
Caenorhabditis elegans, Gene Ontology annotations

Any of the spindle microtubules that attach to the kinetochores of chromosomes by their plus ends, and maneuver the chromosomes during mitotic or meiotic chromosome segregation.

Identifier: GO:0005828
Synonyms: pole-to-kinetochore microtubule
Parent terms: is a spindle microtubule
Aspect: cellular component
Evidence codes: IBA biological aspect of ancestor; IDA direct assay; IEA electronic annotation

Genes annotated directly (6):
- air-1 (Aurora kinase): located in, IDA PMID:21572421
- czw-1 (Centromere/kinetochore protein zw10 homolog): is active in, IBA
- klp-7 (Kinesin-like protein): located in, IEA
- lin-5 (Spindle apparatus protein lin-5): located in, IDA PMID:10629219
- ric-8 (Chaperone ric-8;Synembryn;Synembryn-A): located in, IDA PMID:15479638
- rod-1 (Kinetochore-associated protein rod-1): is active in, IBA
